Organism: Pseudomonas aeruginosa PAO1
Source: Gene Ontology annotations
Aspect: biological process
Evidence codes: IMP mutant phenotype

Genes annotated directly (1):
- fmt (methionyl-tRNA formyltransferase): involved in, IMP PMID:19786597

GO term: regulation of transmembrane transporter activity
Any process that modulates the frequency, rate or extent of transmembrane transporter activity.
Identifier: GO:0022898
Parent terms: is a regulation of transmembrane transport; is a regulation of molecular function
